Organism: Homo sapiens
Source: miEAA, miRTarBase mature

microRNAs (1):
hsa-miR-335-5p

microRNA set: PCED1A
